Getah virus: curated Gene Ontology annotations
Source: UniProt-GOA
Evidence codes: ISS sequence or structural similarity

host cell Golgi apparatus (cellular component, GO:0044177)
- Q5Y388 (Structural polyprotein): located in, ISS

host cell cytoplasm (cellular component, GO:0030430)
- Q5Y388: located in, ISS
- Q5Y389 (Polyprotein P1234): located in, ISS

host cell cytoplasmic vesicle membrane (cellular component, GO:0044162)
- Q5Y389: located in, ISS

host cell endoplasmic reticulum (cellular component, GO:0044165)
- Q5Y388: located in, ISS

host cell nucleus (cellular component, GO:0042025)
- Q5Y388: located in, ISS
- Q5Y389: located in, ISS

host cell plasma membrane (cellular component, GO:0020002)
- Q5Y388: located in, ISS
- Q5Y389: located in, ISS

virion membrane (cellular component, GO:0055036)
- Q5Y388: located in, ISS

ATP hydrolysis activity (molecular function, GO:0016887)
- Q5Y389: enables, ISS

mRNA 5'-triphosphate monophosphatase activity (molecular function, GO:0140818)
- Q5Y389: enables, ISS

poly(A) RNA polymerase activity (molecular function, GO:1990817)
- Q5Y389: enables, ISS

ribonucleoside triphosphate phosphatase activity (molecular function, GO:0017111)
- Q5Y389: enables, ISS

symbiont-mediated suppression of host toll-like receptor signaling pathway (biological process, GO:0039722)
- Q5Y388: involved in, ISS
